GO term: lipoxygenase pathway
Species: Rattus norvegicus
Database: Gene Ontology annotations
Description: The chemical reactions and pathways by which an unsaturated fatty acid (such as arachidonic acid or linolenic acid) is converted to other compounds, and in which the first step is hydroperoxide formation catalyzed by lipoxygenase.
Identifier: GO:0019372
Parent terms: is a fatty acid metabolic process; is a icosanoid metabolic process
Aspect: biological process
Evidence codes: IBA biological aspect of ancestor; IDA direct assay; IEA electronic annotation; IMP mutant phenotype; ISO sequence orthology; ISS sequence or structural similarity

Genes annotated directly (11):
- Alox12 (arachidonate 12-lipoxygenase, 12S type): involved in, IDA PMID:23382512; IBA; IEA; ISO
- Alox12b (arachidonate 12-lipoxygenase, 12R type): involved in, ISS; IBA; ISO
- Alox12e (arachidonate 12-lipoxygenase, epidermal): involved in, IDA PMID:23382512; IBA; IEA
- Alox15 (arachidonate 15-lipoxygenase): involved in, IDA PMID:8117750; IBA; IEA; ISO
- Alox15b (arachidonate 15-lipoxygenase, type B): involved in, IDA PMID:23382512; IBA; ISO
- Alox5 (arachidonate 5-lipoxygenase): involved in, IBA
- Alox5ap (arachidonate 5-lipoxygenase activating protein): involved in, IDA PMID:17517102; IMP PMID:18945963
- Aloxe3 (arachidonate epidermal lipoxygenase 3): involved in, ISS; IBA; IEA; ISO
- Gpx1 (glutathione peroxidase 1): involved in, ISS; IEA; ISO
- Gpx4 (glutathione peroxidase 4): involved in, ISS; IBA; IEA; ISO
- Pla2g3 (phospholipase A2, group III): acts upstream of or within, ISO
